Organism: Homo sapiens
Source: Harmonizome dataset TISSUES Text-mining Tissue Protein Expression Evidence Scores
Set type: tissue
Association: protein-tissue associations from automated text-mining of biomedical literature
Measurement: association by text-mining

Genes (23):
- CCBE1 (collagen and calcium binding EGF domains 1)
- CMAS (cytidine monophosphate N-acetylneuraminic acid synthetase)
- CFHR1 (complement factor H related 1)
- SHF (Src homology 2 domain containing F)
- STX8 (syntaxin 8)
- TRPC5 (transient receptor potential cation channel subfamily C member 5)
- CHRD (chordin)
- UTS2 (urotensin 2)
- MEF2C (myocyte enhancer factor 2C)
- CFD (complement factor D)
- GUCY2C (guanylate cyclase 2C)
- NPR1 (natriuretic peptide receptor 1)
- B3GAT1 (beta-1,3-glucuronyltransferase 1)
- DCT (dopachrome tautomerase)
- PIK3CA (phosphatidylinositol-4,5-bisphosphate 3-kinase catalytic subunit alpha)
- NPPB (natriuretic peptide B)
- OXTR (oxytocin receptor)
- ANGPT1 (angiopoietin 1)
- NPPA (natriuretic peptide A)
- MYLK (myosin light chain kinase)
- KNG1 (kininogen 1)
- SHH (sonic hedgehog signaling molecule)
- EDN1 (endothelin 1)

Gene set: anterior cardinal vein
Any of the major drainage channels from the cephalic region of most vertebrate embryos. (BRENDA Tissue and Enzyme Source Ontology, BTO_0004387)
